# Tietze's syndrome

Organism: Rattus norvegicus
Source: Rat Genome Database disease ontology annotations
Evidence codes: ISO sequence orthology

A cartilage disease that is characterized by localized tenderness and non-suppurative swelling, typically associated with the 2nd or 3rd costal cartilages unilaterally caused by inflammation of one or more of the costal cartilages and that has symptom anterior chest pain.

Genes annotated directly (1):
- Mitf (melanocyte inducing transcription factor): ISO PMID:10851256

Identifier: DOID:14021
Synonyms: costal chondritis; costalchondritis; costochondral junction syndrome; costochondritis; slipping rib syndrome; Tietze's disease
Parent terms: is a cartilage disease; is a syndrome
